# regulation of protein stability

Organism: Homo sapiens
Source: Harmonizome dataset GO Biological Process Annotations 2015
Set type: biological process

Any process that affects the structure and integrity of a protein by altering the likelihood of its degradation or aggregation. (Gene Ontology, GO_0031647)

Genes (147):
A1CF, AAK1, AHSP, ANK2, APOA1, APOA2, APTX, ASGR2, ASPH, ATP1B1, ATP1B2, ATP1B3, AURKA, BAG3, BAG6, BCL2, BMP2, BTRC, C10orf90, CALR, CCAR2, CCDC88C, CDC37, CDC37L1, CDC42,
CDC73, CDKN2AIP, CHEK2, CHP1, CLU, COG3, COG7, CPN2, CREB1, CREBL2, CRTAP, CSN3, CTSH, DACT1, DERL1, DNLZ, DPM2, DPM3, DSG1, EP300, FBXL3, FBXO7, FBXW11, FBXW7, FLNA,
FLOT2, FYRD1, GAPDH, GIPC1, GNAQ, GOLGA7, GPIHBP1, GSN, GTPBP4, H1-5, HCFC1, HDAC3, HPS4, HSPD1, ID1, IFI30, IFT46, ISOC2, KAT2A, KHDRBS1, LAMP1, LAMP2, MAPK1, MDM2, MDM4,
MORC3, MSX1, MT3, MUL1, MYLIP, NAA15, NAA16, NAPG, NCKAP1, NF2, NLRP5, P3H1, PARK7, PDCD10, PEX19, PEX2, PEX6, PIK3R1, PIM2, PINK1, PLK1, PLPP3, PPARGC1A, PPIB, PRKCD,
PRKDC, PRKN, PTEN, PYCARD, RNF139, RNF149, RNF5, SENP2, SIAH1, SIRT1, SLC51B, SMAD3, SMAD7, SMO, SNCA, SOX17, SOX4, STK3, STX12, STXBP1, STXBP4, SWSAP1, TADA3, TAF9, TAF9B,
TCF3, TESC, TNIP2, TPR, TRIM21, TRIM24, TSC1, TSPAN1, UBE2B, USP13, USP19, USP2, USP3, USP33, USP4, VHL, WFS1, WIZ, WNT10B, ZBED3, ZNF207, ZSWIM7

Link: http://amigo.geneontology.org/amigo/term/GO:0031647
